Organism: Homo sapiens
Source: Enrichr library BioPlex 2017
Set type: proteins that physically interact with the named protein or belong to its complex
Resource: http://bioplex.hms.harvard.edu/

Genes (50):
- CAP2 (cyclase associated actin cytoskeleton regulatory protein 2)
- PFN2 (profilin 2)
- RNASE3 (ribonuclease A family member 3)
- POLH (DNA polymerase eta)
- RIC3 (RIC3 acetylcholine receptor chaperone)
- SLC25A11 (solute carrier family 25 member 11)
- BCL7C (BAF chromatin remodeling complex subunit BCL7C)
- THRB (thyroid hormone receptor beta)
- MAGEA10 (MAGE family member A10)
- FBXL5 (F-box and leucine rich repeat protein 5)
- TMOD3 (tropomodulin 3)
- RPS27 (ribosomal protein S27)
- MEIS2 (Meis homeobox 2)
- USP46 (ubiquitin specific peptidase 46)
- TWF2 (twinfilin actin binding protein 2)
- NEXN (nexilin F-actin binding protein)
- PHACTR2 (phosphatase and actin regulator 2)
- REG3A (regenerating family member 3 alpha)
- UQCRB (ubiquinol-cytochrome c reductase binding protein)
- RPL15 (ribosomal protein L15)
- PLEKHG6 (pleckstrin homology and RhoGEF domain containing G6)
- HTR1E (5-hydroxytryptamine receptor 1E)
- NXF5 (nuclear RNA export factor 5)
- TPST1 (tyrosylprotein sulfotransferase 1)
- DBN1 (drebrin 1)
- SCGB1A1 (secretoglobin family 1A member 1)
- CLEC2D (C-type lectin domain family 2 member D)
- DUSP10 (dual specificity phosphatase 10)
- SFXN5 (sideroflexin 5)
- SSH1 (slingshot protein phosphatase 1)
- CDK10 (cyclin dependent kinase 10)
- COBL (cordon-bleu WH2 repeat protein)
- DUSP19 (dual specificity phosphatase 19)
- IL36R (interleukin 36 receptor)
- ZNF695 (zinc finger protein 695)
- PRSS23 (serine protease 23)
- LMX1B (LIM homeobox transcription factor 1 beta)
- NPB (neuropeptide B)
- PPIAL4G (peptidylprolyl isomerase A like 4G)
- GC (GC vitamin D binding protein)
- THAP4 (THAP domain containing 4)
- TMCC2 (transmembrane and coiled-coil domain family 2)
- NUS1 (NUS1 dehydrodolichyl diphosphate synthase subunit)
- ACP1 (acid phosphatase 1)
- LSP1 (lymphocyte specific protein 1)
- DEFA6 (defensin alpha 6)
- TPGS2 (tubulin polyglutamylase complex subunit 2)
- HSD17B3 (hydroxysteroid 17-beta dehydrogenase 3)
- PNMA1 (PNMA family member 1)
- CAP1 (cyclase associated actin cytoskeleton regulatory protein 1)

Gene set: ACTB
